Organism: Homo sapiens
Source: Harmonizome dataset NURSA Protein-Protein Interactions
Set type: interacting protein
Association: protein-protein associations by co-occurrence of proteins in complexes recovered using IP-MS
Measurement: protein complex by immuno-precipitation followed by mass spectrometry

Genes (4):
- RFC1 (replication factor C subunit 1)
- PRPH (peripherin)
- TUBA1A (tubulin alpha 1a)
- MVP (major vault protein)

Set: BAG2
BCL2-associated athanogene 2. BAG proteins compete with Hip for binding to the Hsc70/Hsp70 ATPase domain and promote substrate release. All the BAG proteins have an approximately 45-amino acid BAG domain near the C terminus but differ markedly in their N-terminal regions. The predicted BAG2 protein contains 211 amino acids. The BAG domains of BAG1, BAG2, and BAG3 interact specifically with the Hsc70 ATPase domain in vitro and in mammalian cells. All 3 proteins bind with high affinity to the ATPase domain of Hsc70 and inhibit its chaperone activity in a Hip-repressible manner. [provided by RefSeq, Jul 2008] (NCBI Entrez Gene Database, 9532)
Link: http://www.ncbi.nlm.nih.gov/gene/9532
